# protein localization to tricellular tight junction

Organism: Macaca mulatta
Source: Gene Ontology annotations
Aspect: biological process
Evidence codes: IEA electronic annotation

A process in which a protein is transported to, or maintained in, a location within a tricellular tight junction.

Genes annotated directly (2):
- ILDR1 (immunoglobulin like domain containing receptor 1): involved in, IEA
- LSR (lipolysis stimulated lipoprotein receptor): involved in, IEA

Identifier: GO:0061833
Parent terms: is a protein localization to cell-cell junction
